chemical compound accumulation: decreased (aspartic acid)
Saccharomyces cerevisiae S288C, Saccharomyces Genome Database phenotype annotations

Parent terms: is a chemical compound accumulation: decreased

Genes whose perturbation gives this phenotype (2):
- CDC48 (AAA family ATPase CDC48): conditional, classical genetics, 0.37-fold decrease in aspartic acid relative to wt PMID:36761826
- HOM3 (aspartate kinase): overexpression, classical genetics, SD + Am, 0.6-fold decrease in intracellular aspartic acid relative to the parental strain in SD + Am PMID:38456673
